loss of cortex neurons
Rattus norvegicus, Rat Genome Database, Mammalian Phenotype annotations

loss of neurons in the cortex region of the brain, commonly due to an apoptotic event

Identifier: MP:0003241
Parent terms: is a abnormal cerebral cortex morphology

Genes whose perturbation gives this phenotype (1):
- Slc9a6 (solute carrier family 9 member A6): PMID:34928329
